Set: cell surface receptor signaling pathway (GO:0007166)
Species: Danio rerio
Database: FishEnrichr library GO Biological Process GeneRIF Predicted zscore
Set type: genes predicted for the term from their co-expression with genes already linked to it

Genes (103):
il1b, foxc1b, plod1a, hlx1, igf2bp1, cldn5a, il4r.1, mmp13a.1, hgfa, lrp5, vclb, hspg2, sox18, dlx2a, gli2a, kdrl, boc, etsrp, lamb1a, spry4, fn1a, fgfr2, mmp15b, fosl2, flt4,
adgra2, myo1b, fgfrl1a, flt1, hey2, tlr5b, ackr3b, igf2b, kank3, rock2a, tie1, gna12a, pard6gb, col12a1b, ednraa, yap1, robo4, cdon, klf6a, col18a1a, spi1b, heg1, mdka, msna, mcamb,
amotl2a, myh10, cav1, dusp6, hes1, ahr2, gadd45ab, frem1b, myo1cb, gli1, tgfb3, cavin1b, foxc1a, jag1b, hmcn2, ccdc80, eng, dll4, cemip2, vgll4b, fbn3, sox5, cdh5, fzd2, tlr5a,
sox7, pdgfra, tmem88a, hapln1a, creb3l2, tbx2b, prdm1a, kremen1, ephb4b, il6st, acvrl1, inppl1a, gli2b, prdm5, net1, itgb1a, stab2, piezo1, itga8, pmaip1, tnfrsf1a, cxcl8a, kdr, mmp14b, jam3b,
krt8, notch1b, pdgfrb
